# PD083080

Organism: Homo sapiens
Source: Probes & Drugs

Targets (4):
- CYP2C19 (cytochrome P450 family 2 subfamily C member 19): biochemical pActivity 6.12
- CYP2C9 (cytochrome P450 family 2 subfamily C member 9): biochemical pActivity 6.36
- CYP3A4 (cytochrome P450 family 3 subfamily A member 4): biochemical pActivity 5.0
- PLK4 (polo like kinase 4): biochemical pActivity 8.24
